Disease: primary ciliary dyskinesia 27
Species: Xenopus laevis
Database: Alliance of Genome Resources disease annotations
Description: A primary ciliary dyskinesia that is characterized by autosomal recessive inheritance with neonatal respiratory distress, recurrent upper and lower airway disease, and bronchiectasis and has material basis in homozygous mutation in the CCDC65 gene on chromosome 12q13.
Identifier: DOID:0110611
Synonyms: CILD27; primary ciliary dyskinesia 27 without situs inversus
Parent terms: is a primary ciliary dyskinesia
Evidence codes: IEA electronic annotation

Associated genes (1):
- drc2.S (dynein regulatory complex subunit 2 S homeolog): implicated via orthology, IEA based on DRC2 (Hsa)
